Disease: dilated cardiomyopathy 1U
Species: Drosophila melanogaster
Database: Alliance of Genome Resources disease annotations
Description: A dilated cardiomyopathy that has material basis in mutation in the PSEN1 gene on chromosome 14q24.3.
Identifier: DOID:0110455
Synonyms: CMD1U
Parent terms: is a autosomal dominant disease; is a dilated cardiomyopathy
Evidence codes: IEA electronic annotation

Associated genes (1):
- Psn (Presenilin): implicated via orthology, IEA based on PSEN1 (Hsa)
